Organism: Homo sapiens
Source: Probes & Drugs

Targets (6):
- CYP1A1 (cytochrome P450 family 1 subfamily A member 1): biochemical pActivity 7.6
- CYP1A2 (cytochrome P450 family 1 subfamily A member 2): biochemical pActivity 7.63
- CYP1B1 (cytochrome P450 family 1 subfamily B member 1): biochemical pActivity 8.21
- KDM4E (lysine demethylase 4E): biochemical pActivity 4.55
- KMT2A (lysine methyltransferase 2A): biochemical pActivity 4.35
- PRKDC (protein kinase, DNA-activated, catalytic subunit): cellular pActivity 5.72

Compound: PD180715
